# glucagon receptor binding

Organism: Xenopus tropicalis
Source: Gene Ontology annotations
Aspect: molecular function
Evidence codes: IBA biological aspect of ancestor

Binding to a glucagon receptor.

Genes annotated directly (2):
- gcg (glucagon): enables, IBA
- gip (gastric inhibitory polypeptide): enables, IBA

Identifier: GO:0031769
Parent terms: is a G protein-coupled receptor binding
